Gene list: kcnk3
Organism: Homo sapiens
Source: Harmonizome dataset GeneRIF Biological Term Annotations
Set type: biological term
Association: gene-biological term associations from literature-supported statements describing functions of genes
Measurement: association by literature curation
potassium channel, two pore domain subfamily K, member 3. This gene encodes a member of the superfamily of potassium channel proteins that contain two pore-forming P domains. The encoded protein is an outwardly rectifying channel that is sensitive to changes in extracellular pH and is inhibited by extracellular acidification. Also referred to as an acid-sensitive potassium channel, it is activated by the anesthetics halothane and isoflurane. Although three transcripts are detected in northern blots, there is currently no sequence available to confirm transcript variants for this gene. [provided by RefSeq, Aug 2008] (NCBI Entrez Gene Database, 3777)

Genes (2):
KCNK3, YWHAB
